Organism: Homo sapiens
Source: miEAA, NPInter mature

microRNAs (2):
- hsa-miR-3176
- hsa-miR-544b

microRNA set: RASD2
